Organism: Homo sapiens
Source: miEAA, NPInter mature

microRNAs (6):
hsa-miR-3115, hsa-miR-3123, hsa-miR-4277, hsa-miR-4282, hsa-miR-4311, hsa-miR-510-5p

microRNA set: KIAA1143
